Disease: cataract 36
Species: Homo sapiens
Database: Rat Genome Database disease ontology annotations
Description: A cataract that has material basis in homozygous mutation in the TDRD7 gene on chromosome 9q22.33.
Identifier: DOID:0110247
Synonyms: autosomal recessive congenital cataract 4; CATC4; CTRCT36; TDRD7-RELATED DISORDER
Parent terms: is a autosomal recessive disease; is a cataract
Evidence codes: IAGP association of genotype and phenotype

Genes annotated directly (1):
- TDRD7 (tudor domain containing 7): IAGP from ClinVar; IAGP from OMIM; IAGP from ClinVar PMID:21436445; 2 more
